# protein-arginine deiminase activity

Organism: Danio rerio
Source: Gene Ontology annotations
Aspect: molecular function
Evidence codes: IBA biological aspect of ancestor; IEA electronic annotation

Catalysis of the reaction: H2O + L-arginyl-[protein] = L-citrullyl-[protein] + NH4+, resulting in citrullination of the target protein. This reaction is calcium-dependent.

Genes annotated directly (1):
- padi2 (peptidyl arginine deiminase, type II): enables, IEA; IBA

Identifier: GO:0004668
Parent terms: is a hydrolase activity, acting on carbon-nitrogen (but not peptide) bonds, in linear amidines
Child terms with annotated genes: histone arginine deiminase activity (1)
